Organism: Homo sapiens
Source: miEAA, miRTarBase mature

microRNAs (10):
hsa-miR-1343-3p, hsa-miR-216b-3p, hsa-miR-4640-5p, hsa-miR-4726-5p, hsa-miR-6508-3p, hsa-miR-6742-3p, hsa-miR-6783-3p, hsa-miR-6852-5p, hsa-miR-8064, hsa-miR-939-3p

microRNA set: EEPD1
